uterine cancer
Rattus norvegicus, Rat Genome Database disease ontology annotations

A female reproductive organ cancer that is located in the uterus.

Identifier: DOID:363
Synonyms: CA - cancer of uterus; cancer of the uterus; cancer of uterus; malignant neoplasm of body of uterus; malignant neoplasm of uterus; malignant uterine tumor
Parent terms: is a female reproductive organ cancer; is a Uterine Neoplasms
Child terms with annotated genes: endometrial cancer (8106); placenta cancer (7); cervical cancer (6189); uterine carcinoma (49); uterine corpus cancer (8989)
Further genes annotated only to more specific terms: 10746
Evidence codes: ISO sequence orthology; ISS sequence or structural similarity

Genes annotated directly (7):
- Hmga1 (high mobility group AT-hook 1): ISS from MouseDO
- Aurka (aurora kinase A): susceptibility, ISO PMID:17599395
- Klk10 (kallikrein related-peptidase 10): ISO PMID:16647913
- Ebag9 (estrogen receptor binding site associated antigen 9): ISO PMID:16842844
- L1cam (L1 cell adhesion molecule): severity, ISO PMID:13678974
- H19 (H19 imprinted maternally expressed transcript): disease progression, ISO PMID:15618002
- Letmd1 (LETM1 domain containing 1): ISO PMID:12879013
